PMC2814429__F2
Homo sapiens, Harmonizome dataset PFOCR Pathway Figure Associations 2023

Regulation of autophagy and apoptosis (Pathway Figure Optical Character Recognition, )

Study: PMC2814429
Link: https://pfocr.wikipathways.org/figures/PMC2814429__F2.html
Set type: pathway

Genes (8):
ATG10, MTOR, ATG7, ATG5, ATG3, ATG12, FADD, C3
